oxidoreductase activity, acting on the CH-OH group of donors, oxygen as acceptor
Canis lupus familiaris, Gene Ontology annotations

Catalysis of an oxidation-reduction (redox) reaction in which a CH-OH group acts as a hydrogen or electron donor and reduces an oxygen molecule.

Identifier: GO:0016899
Parent terms: is a oxidoreductase activity, acting on CH-OH group of donors
Child terms with annotated genes: D-arabinono-1,4-lactone oxidase activity (1); (S)-2-hydroxy-acid oxidase activity (2); L-gulonolactone oxidase activity (1)
Aspect: molecular function
Evidence codes: IEA electronic annotation

Genes annotated directly (1):
- GULO (gulonolactone (L-) oxidase): enables, IEA

Further genes annotated to more specific terms (2):
- HAO1 (hydroxyacid oxidase 1)
- HAO2 (hydroxyacid oxidase 2)
